# DNA Replication Pre-Initiation

Organism: Homo sapiens
Source: Harmonizome dataset Reactome Pathways 2024
Set type: pathway
Association: protein-pathway associations from curated pathways
Measurement: association by literature curation

Genes (118):
- POLE4 (DNA polymerase epsilon 4, accessory subunit)
- RPS27A (ribosomal protein S27a)
- H2AC18 (H2A clustered histone 18)
- UBE2C (ubiquitin conjugating enzyme E2 C)
- MCM2 (minichromosome maintenance complex component 2)
- POLE3 (DNA polymerase epsilon 3, accessory subunit)
- H2BC17 (H2B clustered histone 17)
- H2BC3 (H2B clustered histone 3)
- ORC4 (origin recognition complex subunit 4)
- PRIM2 (DNA primase subunit 2)
- KPNA6 (karyopherin subunit alpha 6)
- UBB (ubiquitin B)
- ANAPC4 (anaphase promoting complex subunit 4)
- H2BC1 (H2B clustered histone 1)
- POLE2 (DNA polymerase epsilon 2, accessory subunit)
- RPA4 (replication protein A4)
- KPNB1 (karyopherin subunit beta 1)
- ORC6 (origin recognition complex subunit 6)
- PSMB7 (proteasome 20S subunit beta 7)
- H3C15 (H3 clustered histone 15)
- CDC27 (cell division cycle 27)
- H2BC26 (H2B clustered histone 26)
- H4C1 (H4 clustered histone 1)
- FZR1 (fizzy and cell division cycle 20 related 1)
- ANAPC1 (anaphase promoting complex subunit 1)
- PSMA7 (proteasome 20S subunit alpha 7)
- CDC26 (cell division cycle 26)
- ORC5 (origin recognition complex subunit 5)
- PSMB3 (proteasome 20S subunit beta 3)
- PSMD14 (proteasome 26S subunit, non-ATPase 14)
- H2AC7 (H2A clustered histone 7)
- CDT1 (chromatin licensing and DNA replication factor 1)
- MCM3 (minichromosome maintenance complex component 3)
- UBE2S (ubiquitin conjugating enzyme E2 S)
- ANAPC7 (anaphase promoting complex subunit 7)
- SEM1 (SEM1 26S proteasome subunit)
- CDK2 (cyclin dependent kinase 2)
- PSMA1 (proteasome 20S subunit alpha 1)
- CDC23 (cell division cycle 23)
- H2AC20 (H2A clustered histone 20)
- PSMB4 (proteasome 20S subunit beta 4)
- H2BC14 (H2B clustered histone 14)
- PSMA4 (proteasome 20S subunit alpha 4)
- PSMD13 (proteasome 26S subunit, non-ATPase 13)
- PSMD6 (proteasome 26S subunit, non-ATPase 6)
- ANAPC2 (anaphase promoting complex subunit 2)
- PSMD11 (proteasome 26S subunit, non-ATPase 11)
- PSMB1 (proteasome 20S subunit beta 1)
- UBE2E1 (ubiquitin conjugating enzyme E2 E1)
- H2BC4 (H2B clustered histone 4)
- MCM4 (minichromosome maintenance complex component 4)
- H2AC4 (H2A clustered histone 4)
- H2BC9 (H2B clustered histone 9)
- MCM10 (minichromosome maintenance 10 replication initiation factor)
- PSMA6 (proteasome 20S subunit alpha 6)
- PSMD3 (proteasome 26S subunit, non-ATPase 3)
- CDC45 (cell division cycle 45)
- CDC6 (cell division cycle 6)
- POLA1 (DNA polymerase alpha 1, catalytic subunit)
- CDC16 (cell division cycle 16)
- H2BC11 (H2B clustered histone 11)
- ANAPC11 (anaphase promoting complex subunit 11)
- PSMC1 (proteasome 26S subunit, ATPase 1)
- PSMD12 (proteasome 26S subunit, non-ATPase 12)
- PSMB6 (proteasome 20S subunit beta 6)
- PSMB2 (proteasome 20S subunit beta 2)
- H2AJ (H2A.J histone)
- MCM6 (minichromosome maintenance complex component 6)
- ORC3 (origin recognition complex subunit 3)
- GMNN (geminin DNA replication inhibitor)
- DBF4 (DBF4-CDC7 kinase regulatory subunit)
- ORC2 (origin recognition complex subunit 2)
- H3-3A (H3.3 histone A)
- MCM7 (minichromosome maintenance complex component 7)
- PSMA2 (proteasome 20S subunit alpha 2)
- PSMB5 (proteasome 20S subunit beta 5)
- PSMC3 (proteasome 26S subunit, ATPase 3)
- PSMC6 (proteasome 26S subunit, ATPase 6)
- RPA2 (replication protein A2)
- H2BC21 (H2B clustered histone 21)
- ANAPC5 (anaphase promoting complex subunit 5)
- H2BC12L (H2B clustered histone 12 like)
- H2AC14 (H2A clustered histone 14)
- ORC1 (origin recognition complex subunit 1)
- H2AZ2 (H2A.Z variant histone 2)
- H3C8 (H3 clustered histone 8)
- PSMD8 (proteasome 26S subunit, non-ATPase 8)
- H2AB1 (H2A.B variant histone 1)
- H2BC12 (H2B clustered histone 12)
- PSMD2 (proteasome 26S subunit ubiquitin receptor, non-ATPase 2)
- ADRM1 (ADRM1 26S proteasome ubiquitin receptor)
- PSMC2 (proteasome 26S subunit, ATPase 2)
- PSMA3 (proteasome 20S subunit alpha 3)
- PRIM1 (DNA primase subunit 1)
- H2BC5 (H2B clustered histone 5)
- H2AX (H2A.X variant histone)
- H2BC13 (H2B clustered histone 13)
- MCM8 (minichromosome maintenance 8 homologous recombination repair factor)
- PSMA5 (proteasome 20S subunit alpha 5)
- MCM5 (minichromosome maintenance complex component 5)
- PSMC5 (proteasome 26S subunit, ATPase 5)
- POLA2 (DNA polymerase alpha 2, accessory subunit)
- PSMD1 (proteasome 26S subunit, non-ATPase 1)
- POLE (DNA polymerase epsilon, catalytic subunit)
- ANAPC10 (anaphase promoting complex subunit 10)
- CDC7 (cell division cycle 7)
- ANAPC16 (anaphase promoting complex subunit 16)
- H2BC15 (H2B clustered histone 15)
- RPA3 (replication protein A3)
- UBA52 (ubiquitin A-52 residue ribosomal protein fusion product 1)
- UBC (ubiquitin C)
- UBE2D1 (ubiquitin conjugating enzyme E2 D1)
- KPNA1 (karyopherin subunit alpha 1)
- H2AC6 (H2A clustered histone 6)
- ANAPC15 (anaphase promoting complex subunit 15)
- PSMC4 (proteasome 26S subunit, ATPase 4)
- PSMD7 (proteasome 26S subunit, non-ATPase 7)
- RPA1 (replication protein A1)

Link: https://reactome.org/PathwayBrowser/#/R-HSA-69002
